Gene set: lymphocyte proliferation
Species: Danio rerio
Database: FishEnrichr library Phenotype GeneRIF
Set type: genes linked to the term through PubMed papers that mention both

Genes (10):
ptenb, havcr1, nol9, ndrg1b, clint1a, LOC110438496, fam49a, tox, pllp, 192346
